Organism: Homo sapiens
Source: DSigDB
Evidence: PubChem bioassay activity

Targets (5):
- HTR2B (5-hydroxytryptamine receptor 2B)
- HTR2C (5-hydroxytryptamine receptor 2C)
- TDP1 (tyrosyl-DNA phosphodiesterase 1): Potency 11.2202 uM; Potency 15.8489 uM
- GMNN (geminin DNA replication inhibitor): Potency 29.8554 uM
- HTR2A (5-hydroxytryptamine receptor 2A)

Compound: Sarpogrelate
